Organism: Rattus norvegicus
Source: Gene Ontology annotations
Aspect: biological process
Evidence codes: ISO sequence orthology

Genes annotated directly (2):
- Hipk1 (homeodomain interacting protein kinase 1): involved in, ISO
- Hipk2 (homeodomain interacting protein kinase 2): involved in, ISO

Genes annotated directly: acts upstream of or within, ISO (5):
- Six3 (SIX homeobox 3)
- Bmp4 (bone morphogenetic protein 4)
- Pou2f1 (POU class 2 homeobox 1)
- Sox2 (SRY-box transcription factor 2)
- Tfap2a (transcription factor AP-2 alpha)

GO term: lens induction in camera-type eye
Signaling at short range between the head ectoderm and the optic vesicle that results in the head ectoderm forming a lens.
Identifier: GO:0060235
Parent terms: is a developmental induction; part of lens morphogenesis in camera-type eye
